# L-cysteine catabolic process

Organism: Sus scrofa
Source: Gene Ontology annotations
Aspect: biological process
Evidence codes: IBA biological aspect of ancestor; IEA electronic annotation

The chemical reactions and pathways resulting in the breakdown of L-cysteine.

Genes annotated directly (3):
- AGXT (alanine--glyoxylate aminotransferase): involved in, IEA
- CBS (cystathionine beta-synthase): involved in, IEA
- CDO1 (cysteine dioxygenase type 1): involved in, IBA; IEA

Identifier: GO:0019448
Synonyms: L-cysteine breakdown; L-cysteine catabolism; L-cysteine degradation
Parent terms: is a sulfur amino acid catabolic process; is a amino acid catabolic process; is a proteinogenic amino acid catabolic process
